GO term: siderophore transport
Species: Canis lupus familiaris
Database: Gene Ontology annotations
Description: The directed movement of siderophores, low molecular weight Fe(III)-chelating substances, into, out of or within a cell, or between cells, by means of some agent such as a transporter or pore.
Identifier: GO:0015891
Synonyms: iron-siderophore transport; siderophore-iron transport
Parent terms: is a iron coordination entity transport
Aspect: biological process
Evidence codes: IEA electronic annotation

Genes annotated directly (1):
- LCN2 (lipocalin 2): involved in, IEA
